microRNA set: Milk
Species: Mus musculus
Database: miEAA, miRWalk Organs mature

microRNAs (1):
mmu-miR-101a-3p
